Kinase: MAK (male germ cell associated kinase)
Organism: Homo sapiens
Source: KEA3, prePPI library
Content: binding partners predicted by PrePPI

Interacting proteins (345):
STK40, STK26, SCYL1, MAPK8, NEK2, HIPK4, MAST4, AAK1, CAMK1D, MAST2, TRIB2, GRK5, MARK4, GRB2, MAPK11, RPS6KA4, SPAG17, PAK1, ILK, CSNK1D, KSR1, PSKH2, PIM3, PRKACG, RIOK3,
MAP3K7, EPHA5, EIF2AK2, PIM1, ASB15, JAK1, DIPK2A, PAK4, NECTIN3, TSSK4, PDPK1, AKT3, SCYL2, IGF1R, SPAG9, ADGRG2, SLAMF7, RPS6KB1, HERPUD2, SRC, DYRK1B, MAP3K14, CDKL2, NEK3, SRPK2,
MAP2K7, CSNK1G3, CCND3, MAP3K11, NPHP1, ACVR2B, CAMK2D, CDK2, SNRK, PKMYT1, CDK12, PRKD3, MAP3K3, FGFR2, STKLD1, CSNK1G1, SPAG6, ANKRD49, TGFBR1, LIMK1, MOK, PRKCQ, NEK4, CDK5R1, MAST1,
CAMK2G, EPHA7, TGFBR2, SLK, NIM1K, MAP3K15, MYLK, PRKCD, RPS6KA6, CHEK1, CCNE1, SERINC1, AK7, STK32B, STAT3, GRK4, IRAK4, NEK5, DAPK1, HIPK3, DYRK1A, STK36, EPHA10, SPATA4, MAP2K3,
CDK14, ATM, PNCK, POTEI, NEK6, CCNA1, PDPK2P, MAST3, CSNK1E, RPS6KA5, LHX5, PLK3, MYO3B, DCLK1, MAP3K10, PHKG2, ITK, IKBKB, CDKL3, PKN1, TRIB1, FZR1, CCND1, CDK5, BMX,
MAPK6, YWHAE, PRKD1, MASTL, PRKCZ, TESK2, UBR2, MUSK, CCNA2, CETN2, DCLK2, MAPK15, POTEJ, STAT1, SCYL3, MAPK8IP3, LIMK2, ADCK5, COBL, CDK13, MAP3K5, PAK6, MAPK10, GSK3B, AURKA,
NOTCH1, CDK17, AKT1, WNK2, MAP3K8, RPS6KA3, IKBKE, MYLK3, MAP2K2, SIRT1, AXIN1, TSNAXIP1, GRK2, MINK1, MAPK3, APP, ANKMY2, MAP3K21, NEK11, NEK7, PPP2CB, GSK3A, ASZ1, KIT, STK32C,
PXK, CSNK2A2, CDKL1, PRKAR2A, BARD1, CNTD1, MAP4K1, MAP2K6, TNKS, MYLK2, LATS2, CLK2, PSKH1, ERN1, STK3, STK11, PRKCG, TSSK1B, CCND2, PRKAA1, ACVR1C, SND1, MARK2, PRKAR2B, CSNK2A1,
EP300, MKNK1, KALRN, CAMK2A, SGK1, ANKEF1, MAP3K19, STK4, AR, RAF1, CSNK2A3, CSNK1G2, AKT2, AURKC, CDK20, GRK1, MARK3, CCNYL1, TSSK2, BBS2, TRIB3, PRKCH, SRPK1, CDC37, MAP3K2,
RAD23B, LTK, CDK5R2, MAP3K4, MELK, PRKCE, CDK3, CDK16, PRKG1, SGK2, ULK4, ANAPC11, PRKCB, CHUK, MAP3K12, PHKG1, PPP1R27, LMTK3, MAPK8IP1, GRK7, MLKL, NCOA3, STK33, TLK2, PAK2,
HCK, PLK2, ANKRD63, CAMKK1, RIPK1, TESK1, ERN2, SFN, CSNK1A1, MAP3K13, CTNNB1, PRKCA, OXSR1, HDAC1, PTK2B, NLK, ALK, ANKK1, MKNK2, PRKACA, FYN, HIPK1, PLK4, STK17A, NRK,
RIPK3, PRKY, ABL1, NEK9, DAPK2, MAPK12, CDKL4, ROR1, JAK2, NEK10, FANK1, ACVR1B, BRSK1, PLK1, BRAF, GNA14, CDK7, STK25, ANKRD37, PRKD2, TSSK3, CSNK1A1L, DAPK3, SYK, HIPK2,
CLK1, BMPR1B, NEK8, MAPK4, LATS1, PRKACB, PDIK1L, RPS6KA2, IFT57, DZANK1, SGK3, ACVR1, CCNT1, PKN3, SPATA18, MAPK14, RET, ESR1, MAK, POTEE, CCNB1, MAPKAPK5, CAMKK2, JAK3, ASB14,
ABL2, IRAK1, MAPK1, FOXJ1, PDGFRB, RIPK2, PRKCI, PRKG2, TSSK6, CDK4, LYN, YWHAZ, PRKAG1, DYRK3, EGFR, IQUB, PRKX, CIT, NDUFB7, MADD
